Organism: Homo sapiens
Source: Harmonizome dataset GO Biological Process Annotations 2025
Set type: biological process
Association: gene-biological process associations from curated gene annotations
Measurement: association by literature curation

Genes (16):
ANLN BIRC5 CDC14A CDC14C CDC23 CDCA5 KNTC1 MAD2L1BP NPM2 PHB2 PPP1R9B RGCC SIRT2 UBE2C ZNF367 ZW10

Gene set: regulation of exit from mitosis
Any process involved in the progression from anaphase/telophase to G1 that is associated with a conversion from high to low mitotic CDK activity. (Gene Ontology, GO_0007096)
Link: http://amigo.geneontology.org/amigo/term/GO:0007096
